Organism: Homo sapiens
Source: miEAA, miRTarBase mature

microRNAs (2):
- hsa-miR-218-5p
- hsa-miR-335-5p

microRNA set: TCP11L2
